hemolytic-uremic syndrome
Homo sapiens, Rat Genome Database disease ontology annotations

A kidney disease that is characterized by hemolytic anemia, thrombocytopenia, and renal failure caused by platelet thrombi in the microcirculation of the kidney and other organs.

Identifier: DOID:12554
Synonyms: Gasser's syndrome; Gasser syndrome; haemolytic-uraemic syndrome; typical hemolytic uremic syndrome
Parent terms: is a syndrome; is a uremia; is a hemolytic anemia; is a Thrombotic Microangiopathies
Child terms with annotated genes: atypical hemolytic-uremic syndrome (24); Diarrhea prodrome + Hemolytic-Uremic Syndrome (1)
Evidence codes: EXP inferred from experiment; IAGP association of genotype and phenotype; IDA direct assay; IEP expression pattern; IMP mutant phenotype; ISO sequence orthology; ISS sequence or structural similarity

Genes annotated directly (29):
- ALB (albumin): EXP from CTD PMID:6734075
- CCL2 (C-C motif chemokine ligand 2): ISO PMID:10201001
- CCL3 (C-C motif chemokine ligand 3): ISO PMID:17220320
- CD36 (CD36 molecule (CD36 blood group)): IDA PMID:16197457
- CD46 (CD46 molecule): IAGP from ClinVar; IAGP PMID:14615110; IAGP PMID:16189652; 1 more | susceptibility, IAGP PMID:14566051
- CFB (complement factor B): IAGP from ClinVar
- CFH (complement factor H): IAGP PMID:14583443; IAGP from ClinVar PMID:30595568; ISS from MouseDO
- CFI (complement factor I): IAGP from ClinVar
- COL4A5 (collagen type IV alpha 5 chain): IAGP from ClinVar PMID:11223851
- DGKE (diacylglycerol kinase epsilon): IAGP from ClinVar PMID:23274426; IAGP from ClinVar PMID:25854283
- EPO (erythropoietin): EXP from CTD PMID:12053072
- F2 (coagulation factor II, thrombin): IEP PMID:9423793
- FOS (Fos proto-oncogene, AP-1 transcription factor subunit): ISO PMID:15632024
- HP (haptoglobin): IEP PMID:6218601
- IL1A (interleukin 1 alpha): EXP from CTD PMID:15384034
- IL1B (interleukin 1 beta): EXP from CTD PMID:15384034
- IL1RN (interleukin 1 receptor antagonist): IDA PMID:12373296; IEP PMID:9802632
- IL33R (interleukin 33 receptor): severity, IEP PMID:30467800
- IL6 (interleukin 6): EXP from CTD PMID:15384034
- LPIN2 (lipin 2): IAGP from ClinVar PMID:17576681
- MBL2 (mannose binding lectin 2): treatment, IMP PMID:27378476
- NQO1 (NAD(P)H quinone dehydrogenase 1): EXP from CTD PMID:12588957
- PLA2G7 (phospholipase A2 group VII): severity, IAGP PMID:10873870
- PLAT (plasminogen activator, tissue type): IEP PMID:11777999
- PRF1 (perforin 1): IAGP from ClinVar PMID:25741868
- SLC35A2 (solute carrier family 35 member A2): IAGP from ClinVar
- THBD (thrombomodulin): ISO PMID:22942429
- TNF (tumor necrosis factor): EXP from CTD PMID:15384034
- TSEN2 (tRNA splicing endonuclease subunit 2): IAGP from ClinVar PMID:34964109

Further genes annotated to more specific terms (18):
ADAMTS13 BAAT C1GALT1C1 C2 C3 C3AR1 CFHR1 CFHR2 CFHR3 CFHR5 COL4A4 GP1BA LAMB2 MYH9 NPHP4 PLA2R1 SMARCAL1 TMEM67
